congenital myasthenic syndrome 11
Homo sapiens, Alliance of Genome Resources disease annotations

A congenital myasthenic syndrome characterized by autosomal recessive inheritance of low amplitude of the miniature endplate potential and current resulting from deficiency of Acetylcholine Receptor (AChR) at the endplate that has material basis in homozygous or compound heterozygous mutation in the RAPSN gene on chromosome 11p11.

Identifier: DOID:0110675
Synonyms: CMS11; CMS1E; CMS IE; congenital myasthenic syndrome 11 associated with acetylcholine receptor deficiency; congenital myasthenic syndrome 1E; congenital myasthenic syndrome IE
Parent terms: is a autosomal recessive disease; is a congenital myasthenic syndrome; is a Congenital Myasthenic Syndrome, with Facial Dysmorphism, associated with Acetylcholine Receptor Deficiency
Evidence codes: IAGP association of genotype and phenotype; IEA electronic annotation

Associated genes (1):
- RAPSN (receptor associated protein of the synapse): implicated via orthology, IEA based on Rapsn (Mmu) | implicated, IAGP
